microRNA set: centriole
Species: Homo sapiens
Database: miEAA, miRPathDB GO Cellular component mature

microRNAs (1):
hsa-miR-192-5p
